# Lmna

Organism: Mus musculus
Source: miEAA, miRTarBase mature

microRNAs (2):
mmu-miR-129-5p, mmu-miR-686
